telomerase RNA stabilization
Gallus gallus, Gene Ontology annotations

Prevention of degradation of telomerase RNA (TERC) molecules.

Identifier: GO:0090669
Synonyms: TERC stabilization
Parent terms: is a RNA stabilization
Aspect: biological process
Evidence codes: IEA electronic annotation

Genes annotated directly: involved in, IEA (4):
NAF1 DHX36 DKC1 PARN
